microRNA: hsa-miR-523-5p
Species: Homo sapiens
Database: DIANA-TarBase v9

Targets supported by HITS-CLIP (3):
ARPC5, SLC22A7, PSMB3
